Organism: Homo sapiens
Source: CellMarker 2.0
Tissue: Arthrosis
Condition: normal

Marker genes (2):
- MKI67 (marker of proliferation Ki-67): experiment (PMID 32958743)
- STMN1 (stathmin 1): experiment (PMID 32958743)

Cell type: CD8+ T cell, Arthrosis
Cell Ontology: CL:0000625
Papers: Single-cell sequencing reveals clonal expansions of pro-inflammatory synovial CD8 T cell expressing tissue-homing receptors in psoriatic arthritis. Nature communications 2020 (PMID 32958743)
